nephronophthisis
Mus musculus, Rat Genome Database disease ontology annotations

A kidney disease that is characterized by a chronic tubulointerstitial nephritis that progress to terminal renal failure during the second decade (juvenile form) or before the age of 5 years (infantile form) resulting from dysfunction of ciliary proteins (ciliopathy).

Identifier: DOID:12712
Synonyms: medullary cystic disease; medullary cystic kidney
Parent terms: is a autosomal recessive disease; is a cystic kidney disease
Child terms with annotated genes: nephronophthisis 1 (14); nephronophthisis 2 (3); nephronophthisis 3 (1); nephronophthisis 4 (1); nephronophthisis 7 (1); nephronophthisis-like nephropathy 1 (2); nephronophthisis 11 (1); nephronophthisis 12 (1); nephronophthisis 9 (1); nephronophthisis 13 (1); nephronophthisis 14 (1); nephronophthisis 15 (1); nephronophthisis 16 (1); nephronophthisis 18 (1); nephronophthisis 19 (1); nephronophthisis 20 (1); Nephronophthisis-like Nephropathy 2 (1)
Evidence codes: IAGP association of genotype and phenotype; ISO sequence orthology

Genes annotated directly (36):
- Tdrd7 (tudor domain containing 7): ISO from ClinVar PMID:12872123
- Ahi1 (Abelson helper integration site 1): IAGP from MouseDO; ISO from ClinVar PMID:15322546
- Rpgrip1l (Rpgrip1-like): ISO PMID:17558409; ISO from ClinVar PMID:18414213
- Hnf1b (HNF1 homeobox B): ISO from ClinVar PMID:15068978
- Fam186b (family with sequence similarity 186, member B): ISO from ClinVar PMID:26489029
- Ttc21b (tetratricopeptide repeat domain 21B): ISO from ClinVar PMID:15133511; ISO from ClinVar PMID:17576681
- Sdccag8 (serologically defined colon cancer antigen 8): IAGP from MouseDO
- Rbm48 (RNA binding motif protein 48): ISO from ClinVar PMID:26489029
- Cntrl (centriolin): IAGP from MouseDO
- Nphp3 (nephronophthisis 3 (adolescent)): ISO from ClinVar PMID:10631142; ISO from ClinVar PMID:12872122; ISO PMID:17855640
- Rlig1 (RNA 5'-phosphate and 3'-OH ligase 1): ISO from ClinVar PMID:25741868
- Incenp (inner centromere protein): ISO from ClinVar PMID:26489029
- Ift140 (intraflagellar transport 140): ISO from ClinVar PMID:28492532
- Wdr19 (WD repeat domain 19): ISO from ClinVar PMID:22019273
- Nphp1 (nephronophthisis 1 (juvenile) homolog (human)): ISO from ClinVar PMID:10620543; ISO PMID:17855640
- Dync2h1 (dynein cytoplasmic 2 heavy chain 1): ISO from ClinVar PMID:25741868
- Galnt12 (polypeptide N-acetylgalactosaminyltransferase 12): ISO from ClinVar PMID:12872123
- Hemgn (hemogen): ISO from ClinVar PMID:12872123
- Nans (N-acetylneuraminic acid synthase (sialic acid synthase)): ISO from ClinVar PMID:12872123
- Wwtr1 (WW domain containing transcription regulator 1): IAGP from MouseDO
- Fan1 (FANCD2/FANCI-associated nuclease 1): ISO from ClinVar PMID:25741868
- Mocos (molybdenum cofactor sulfurase): ISO from ClinVar PMID:25741868
- Glis2 (GLIS family zinc finger 2): ISO from ClinVar PMID:25741868
- Tmem67 (transmembrane protein 67): ISO from ClinVar PMID:17160906; ISO PMID:29956005
- Nphp4 (nephronophthisis 4 (juvenile) homolog (human)): ISO from ClinVar PMID:11920287; ISO from ClinVar PMID:12205563; ISO PMID:17855640
- Invs (inversin): ISO from ClinVar PMID:11935322; ISO from ClinVar PMID:12872123
- Pkd1 (polycystin 1, transient receptor potential channel interacting): ISO from ClinVar PMID:25741868
- Iqcb1 (IQ calmodulin-binding motif containing 1): ISO from ClinVar PMID:15723066; ISO PMID:18076122
- Ift172 (intraflagellar transport 172): ISO from ClinVar PMID:25741868
- Adamts9 (ADAM metallopeptidase with thrombospondin type 1 motif 9): ISO from ClinVar PMID:25741868
- Pkhd1 (polycystic kidney and hepatic disease 1): ISO from ClinVar PMID:11898128
- Kif7 (kinesin family member 7): ISO from ClinVar PMID:21552264
- Kat6b (K(lysine) acetyltransferase 6B): ISO from ClinVar PMID:25741868
- Pias1 (protein inhibitor of activated STAT 1): ISO from ClinVar PMID:26489029
- Rmnd1 (required for meiotic nuclear division 1 homolog): ISO from ClinVar PMID:24033266
- Cep290 (centrosomal protein 290): IAGP from MouseDO; ISO from ClinVar PMID:16199547; ISO from ClinVar PMID:16682970

Genes annotated directly: ISO from ClinVar (5):
Clcn5, Cplane1, Mkks, Nipbl, Ren1

Further genes annotated to more specific terms (10):
- Anks6 (ankyrin repeat and sterile alpha motif domain containing 6)
- Cep164 (centrosomal protein 164)
- Cep83 (centrosomal protein 83)
- Dcdc2a (doublecortin domain containing 2a)
- Mapkbp1 (mitogen-activated protein kinase binding protein 1)
- Nek8 (NIMA (never in mitosis gene a)-related expressed kinase 8)
- Rangap1 (RAN GTPase activating protein 1)
- Slc41a1 (solute carrier family 41, member 1)
- Xpnpep3 (X-prolyl aminopeptidase 3, mitochondrial)
- Zfp423 (zinc finger protein 423)
